Gene set: HYDROXYAMPHETAMINE HYDROBROMIDE
Species: Homo sapiens
Database: Harmonizome dataset DGIdb Drug Targets 2026
Link: https://dgidb.org/results?searchType=drug&searchTerms=HYDROXYAMPHETAMINE HYDROBROMIDE
Set type: drug
Association: protein-drug associations by data aggregation and curation
Measurement: association by data aggregation

Genes (10):
TAAR1, ADRB3, ADRA2B, ADRA1B, ADRA1D, ADRA2A, ADRA2C, ADRB1, ADRA1A, ADRB2
